Gene list: Human papillomavirus 201 E1 (gene: E1)
Species: Homo sapiens
Database: Enrichr library Virus-Host PPI P-HIPSTer 2020
Set type: human proteins that interact, or are predicted to interact, with a virus or viral protein
Resource: http://phipster.org/

Genes (21):
- APP (amyloid beta precursor protein)
- ATM (ATM serine/threonine kinase)
- BRCA1 (BRCA1 DNA repair associated)
- CTNNB1 (catenin beta 1)
- ELAVL1 (ELAV like RNA binding protein 1)
- GRB2 (growth factor receptor bound protein 2)
- NPM1 (nucleophosmin 1)
- RAD23B (RAD23 nucleotide excision repair protein B)
- SIRT1 (sirtuin 1)
- SQSTM1 (sequestosome 1)
- SRC (SRC proto-oncogene, non-receptor tyrosine kinase)
- STAT1 (signal transducer and activator of transcription 1)
- STAT3 (signal transducer and activator of transcription 3)
- TAP2 (transporter 2, ATP binding cassette subfamily B member)
- TERF1 (telomeric repeat binding factor 1)
- TERF2 (telomeric repeat binding factor 2)
- TK1 (thymidine kinase 1)
- TRIM28 (tripartite motif containing 28)
- UBC (ubiquitin C)
- VCAM1 (vascular cell adhesion molecule 1)
- VCP (valosin containing protein)
